GO term: regulation of fatty acid metabolic process
Species: Canis lupus familiaris
Database: Gene Ontology annotations
Description: Any process that modulates the frequency, rate or extent of the chemical reactions and pathways involving fatty acids.
Identifier: GO:0019217
Synonyms: regulation of fatty acid metabolism
Parent terms: is a regulation of ketone metabolic process; is a regulation of lipid metabolic process; is a regulation of small molecule metabolic process
Regulates: regulates fatty acid metabolic process
Child terms with annotated genes: regulation of fatty acid biosynthetic process (25); negative regulation of fatty acid metabolic process (19); positive regulation of fatty acid metabolic process (23); regulation of fatty acid oxidation (19); regulation of acyl-CoA biosynthetic process (6)
Aspect: biological process
Evidence codes: IEA electronic annotation; ISS sequence or structural similarity

Genes annotated directly (2):
- PPARA (peroxisome proliferator activated receptor alpha): involved in, ISS
- PRKAG2 (protein kinase AMP-activated non-catalytic subunit gamma 2): involved in, IEA

Further genes annotated to more specific terms (50):
ABCB11 ABCD1 ABCD2 ACACB ANGPTL4 APOA4 APOA5 APOC2 APPL2 BRCA1 DCAF5 ELOVL5 ERLIN1 ERLIN2 ETFBKMT GDF15 GIP IL1B INS IRS1 IRS2 KIF12 KLHL25 LONP2 MID1IP1
MLXIPL MLYCD MTLN NCOR1 NME1 PDK1 PDK2 PDK3 PDK4 PGK1 PIBF1 PLA2G3 PLAA PLIN5 PPARD PPARG SIRT4 SLC22A13 SLC45A3 SOX9 TRIB3 TWIST1 TYSND1 UBR4 WDTC1
